# mitochondrial tRNA pseudouridine synthesis

Organism: Mus musculus
Source: Gene Ontology annotations
Aspect: biological process
Evidence codes: IEA electronic annotation; ISO sequence orthology

The intramolecular conversion of uridine to pseudouridine in a mitochondrial tRNA molecule.

Genes annotated directly (2):
- Rpusd4 (RNA pseudouridylate synthase domain containing 4): involved in, IEA; ISO
- Trub2 (TruB pseudouridine (psi) synthase family member 2): involved in, IEA; ISO

Identifier: GO:0070902
Parent terms: is a tRNA pseudouridine synthesis; is a mitochondrial tRNA modification
